Organism: Homo sapiens
Source: Harmonizome dataset CCLE Cell Line Gene CNV Profiles
Set type: cell line
Association: gene-cell line associations by copy number variation of gene across cell lines
Measurement: copy number variation by microarray

High copy number (594):
SERPINA7, RAPGEF5, AMY2A, CACNA1B, NAB2, NEMP1, STAMBP, DGUOK, TPRKB, DUSP11, ACTG2, C2orf78, TET3, MTHFD2, LBX2-AS1, TLX2, LBX2, PCGF1, BOLA3, BOLA3-DT, MOB1A, MOGS, TTC31, WBP1, MRPL53,
CCDC142, DQX1, WDR54, RTKN, INO80B, C2orf81, INO80B-WBP1, HK2, SEMA4F, DOK1, LOXL3, HTRA2, AUP1, M1AP, POLE4, TACR1, EGR4, DNAAF10, PNO1, TPPP, RAB11FIP5, DCTN1-AS1, DCTN1, SLC4A5, BMP10,
MIR5000, ARHGAP25, MEIS1-AS3, MIR4778, PROKR1, NFU1, LOC100133920, SNORA36C, GFPT1, CCT7, PRADC1, NOTO, SMYD5, FBXO41, TAFA4, C1D, CNRIP1, PLEK, PPP3R1, FBXO48, ALMS1, ETAA1, MIR3136, TMF1, UBA3,
MIR4272, SNRNP27, NAT8, KBTBD8, EMX1, SPR, EVA1A, GKN2, MIR3126, ANTXR1, SUCLG2, LOC644838, TGFA, LMOD3, ARL6IP5, MXD1, ASPRV1, EOGT, ANKRD53, OR7E91P, CD207, TEX261, CLEC4F, FIGLA, ATP6V1B1,
VAX2, ZDHHC11, AAK1, DYSF, ZNF638, CYP26B1, SFXN5, GKN1, MIR602, EHMT1, GMCL1, ENTPD8, NSMF, NOXA1, OR52M1, APLF, ZMYND19, ARRDC1-AS1, ARRDC1, ADD2, SNRPG, PCYOX1, TIMCC, LINC00309, ANXA4,
TIA1, SERTAD2, LOC339807, CIDEA, MPHOSPH10, PAIP2B, GCFC2, ACTR2, SLC1A4, LOC400958, CEP68, TAFA1, PCBP1, TMEM17, PCBP1-AS1, C18orf61, NAT8B, DPH7, MRPL41, UGP2, DBIL5P2, OTX1, LOC100132215, VPS54, MDH1,
LGALSL, MIR4434, AFTPH, CEP76, PTPN2, PSMG2, CEP192, SEH1L, WDPCP, JCAD, MTPAP, AFG3L2, PRELID3A, TUBB6, SLITRK5, MIR4500, MIR4500HG, KDM3A, CHMP3, LOC90784, MRPL35, MIR4779, SNORD94, NRARP, PTCD3,
EBLN2, RAB1A, C2orf42, SPRED2, LINC00870, PNPLA7, IL1R1, RNF103, SPIRE1, LRRC26, MIR3621, ANAPC2, RNF208, CIMIP2A, TPRN, TUBB4B, TMEM203, RNF224, NDOR1, CYSRT1, SLC34A3, SSNA1, POLR1A, MEIS1, NAPG,
IMMT, APCDD1, IL1R2, TXNDC2, MPPE1, VAPA, RAB31, CHMP1B, CCT4, FAM161A, LINC01816, MIR5192, B3GNT2, SHQ1, EHBP1, TGOLN2, SH3TC2, IL36R, FUNDC2P2, TRABD2A, SNAR-H, SUCLG1, DNAH6, TMEM182, SLC67A2,
MIR1284, PROK2, GPR27, EIF4E3, ABLIM3, BCYRN1, IMPA2, RHOG, PGAP2, PPP4R1, STPG3, STPG3-AS1, NELFB, TWSG1, RALBP1, TOR4A, GXYLT2, PPP4R2, ST3GAL5, MIR4687, LDLRAD4, REEP1, COMMD1, RYBP, SLC9A2,
LRRC30, IL33R, MIR3976HG, MIR3976, PIEZO2, TMEM200C, IL18RAP, MIR4772, SLC9A4, VRK2, TMSB10, ALMS1P1, LAMA1, LINC00668, GNAL, ELMOD3, CAPG, PAXX, LCNL1, CLIC3, PTGDS, SH2D6, VAMP8, FOXP1, DPP7,
EXOC6B, MAN1B1, GRIN1, RETSAT, PEX13, XPO1, NAGK, PDZRN3, BCL11A, SPMIP9, EIF2AK3, NDUFV2, ANKRD12, REG1B, REG3G, IL18R1, AKAIN1, LINC00667, LINC00526, ZBTB14, EPB41L3, FOXI3, MRPL19, ATOH8, LOC284950,
LOC339803, DEMA1, SANBR, TCF7L1, KCMF1, GNLY, SFTPB, SNORA70B, FANCL, VAMP5, TMEM150A, RNF181, C2orf68, USP39, MIR4432, MAN1B1-DT, SAPCD2, LINC02908, ABCA2, ENTPD2, UAP1L1, FUT7, NPDC1, GGCX, MAT2A,
LOC100630918, MIR4317, LINC01387, THNSL2, STIM1, PUS10, REL, PAPOLG, REL-DT, ANKRD36BP2, RRM1, RPIA, MIR4436A, LINC01122, GBE1, ARHGAP28, RAB12, MTCL1, CDKN1B, LOC100506082, AHSA2P, ZNF717, TCEA1, RGS20, LOC1720,
MIR5688, ZNF705A, POU5F1P3, CLEC4A, FRMD4B, MRPL15, SMYD1, FABP1, MIR4780, KRCC1, IFFO1, GAPDH, SCARNA10, MRPL51, NCAPD2, TNFRSF1A, PLEKHG6, USP14, THOC1, VAMP1, HTR1F, LRRC23, ROBO1, PTMS, LAG3,
CD4, C12orf57, ATN1, PTPN6, MIR141, MIR200C, PHB2, SCARNA12, ENO2, C1RL, C1R, RBP5, C1RL-AS1, EMG1, C1S, LPCAT3, REG1A, CNTN3, CD27-AS1, CD27, TAPBPL, SCNN1A, LTBR, MIR613, GPR19,
CD9, USP34, LYPLA1, LINC00470, CLEC1B, CD69, KLRF2, CLEC12B, CLEC12A, KLRF1, CLEC2A, CLEC2B, LOC374443, CLECL1, KLRB1, CLEC2D, PIANP, C3AR1, FOXJ2, NECAP1, LRRTM1, KCNA1, ROCK1P1, KCNA5, NANOGNB,
NANOG, CLEC4C, ADCYAP1, L3MBTL4, ING4, ACRBP, LPAR5, CHD4, SCARNA11, NOP2, NTF3, GPR162, P3H3, GNB3, SPSB2, USP5, CDCA3, TPI1, ACSM4, DSTNP2, COPS7A, CLSTN3, PEX5, LOC100192426, MIR4264,
ZNF654, C3orf38, TAS2R31, MAGOHB, KLRA1P, COLEC12, DUSP16, METTL4, DDX12P, CD8A, NDC80, PELI1, CD8B, PRH1, PRR4, TAS2R10, TAS2R9, TAS2R19, CLEC7A, CLEC9A, CLEC1A, OLR1, CD163, CD163L1, ZNF384,
REG1CP, REG3A, APOBEC1, DPPA3, GDF3, TYMS, CLUL1, TYMSOS, GABARAPL1, LINC01252, RPL13P5, MLF2, TAS2R20, TAS2R50, TAS2R13, TAS2R14, PRH2, DDX47, APOLD1, MIR614, GPRC5D, LOC100506314, HTR7P1, CBX3P2, POU1F1,
CHMP2B, MIR4795, CREBL2, ROBO2, TAS2R7, TAS2R8, LOC642846, TMEM52B, LOC727896, LPIN2, PRB3, CGGBP1, KLRC4, KLRD1, FAM234B, GSG1, YES1, EMILIN2, RPL13AP20, HEBP1, PZP2P, LINC00987, PZP, KLRC1, YBX3,
DLGAP1-AS5, LRP6, PHC1, M6PR, KLRG1, CLEC6A, RIMKLB, CADM2-AS2, DLGAP1-AS3, ANAPC1P1, GPRC5A, PRB4, MANSC1, LOH12CR2, ENOSF1, A2M-AS1, A2M, LINC00612, ANO2, MYOM1, LINC00960, FRG2C, CLEC4E, CLEC4D, A2ML1,
AICDA, MFAP5, MIR1324, MYL12A, MYL12B, VWF, CETN1, BCL2L14, FAM86DP, SMCHD1, CTNNA2, MITF, LOC644669, MIR3156-2, NAT10, CAPRIN1, PTPRM, DLGAP1-AS1, TGIF1, CAT, SDK2, NDUFA9, DYRK4, AKAP3, VGLL3,
CCND2, LINC00937, KLRK1, KLRC4-KLRK1, ABTB2, FAM66C, ELF5, FERRY3, RAD51AP1, GALNT8, KCNA6, FGF6, PARP11, NKAIN3, GGH, TTPA, FGF23, LRRTM4, LOC574538

Low copy number (1127):
FBF1, INPP4B, UBL3, H3-3B, EVPL, GALR2, FOXJ1, TRIM47, ERLN, SMIM5, UNC13D, SEMA6B, WDR88, ZACN, LOC284294, TRIM65, RNF157-AS1, CDK3, MRPL38, RECQL5, LINC00661, LINC01548, GART, DNAJC28, IL10RB,
IFNAR2, IFNAR1, IFNGR2, IL10RB-DT, SAP30BP, OLIG1, OLIG2, RNF157, SCAF4, SOD1, VEZF1, SRSF1, SUPT4H1, TSPOAP1-AS1, MIR142, MIR4736, DYNLL2, OR4D1, OR4D2, MSX2P1, LPO, RCAN1, UNK, MIR4738, MYH2,
MYH1, MYH4, TEN1-CDK3, ADAM12, WBP2, TMEM50B, AKNAD1, ACOX1, CDH2, TEN1, MIR802, ZNF521, PARM1, MRPS23, CUEDC1, HSF5, PAXBP1-AS1, EPCIP, SYNJ1, CFAP298, RUNX1-IT1, PROS1, F2RL3, SIN3B, MLIP,
KCNN1, IFI30, PIK3R2, ARRDC2, IL12RB1, RPL18A, JAK3, SNORA68, TINAG, CHERP, LINC00189, SNORA80A, URB1-DT, EVA1C, TCP10L, LINC00159, MIS18A, RUNX1, PAXBP1, EPCIP-AS1, INSL3, B3GNT3, RNF43, TSPOAP1, EPX,
MKS1, MPO, PRAMEF10, PRAMEF4, MX2, BACE2, PLAC4, MIR3197, DSCAM-IT1, LINC00323, KCNH7, GALK1, ITGB4, KCTD20, LINC00479, EXOC7, PRDM15, SRP68, LINC00112, LINC00111, RIPK4, KRTAP19-8, MIR3188, JUND, LRRC25,
MIR3189, GDF15, PGPEP1, LSM4, LINC00905, FAM32A, RAB8A, CIB3, HSH2D, C19orf44, MAP1S, UNC13A, HAUS8, TPM4, MPV17L2, EPS15L1, HOMER3, DDX49, COPE, LOC729739, CYP11A1, RNA5SP411, LINC02167, CCDC124, SLC5A5,
MAST3, FCHO1, GRIK1-AS1, SMIM7, KRTAP7-1, KRTAP11-1, KRTAP21-3, KRTAP21-2, KRTAP21-1, RWDD2B, LTN1, USP16, CCT8, MAP3K7CL, BACH1, MRAP, URB1, CYP2A6, KRTAP20-3, KRTAP20-2, KRTAP20-4, KRTAP6-3, KRTAP20-1, KRTAP22-1, KRTAP22-2,
KRTAP6-2, KRTAP6-1, PTPRB, MX1, FAM3B, HNRNPCL2, MYO15B, SMAD4, PALM3, DCAF15, PODNL1, IL27RA, RLN3, BRME1, CC2D1A, KLF1, SYCE2, GCDH, DNASE2, SNORD41, IER2, STX10, NACC1, LYL1, TRMT1,
JUNB, GET3, TRIR, RTBDN, HOOK2, BEST2, RNASEH2A, PRDX2, IQCN, LOC729966, MAST1, SSBP4, ISYNA1, CALR3, KLF2, COMP, UBA52, REX1BD, TMEM59L, FKBP8, KXD1, CRLF1, ELL, NXNL1, MVB12A,
BST2, PLVAP, NR2F6, OCEL1, USE1, DDA1, GTPBP3, MRPL34, ANO8, PGLS, SLC27A1, USHBP1, ANKLE1, BABAM1, ABHD8, NIBAN3, KRTAP8-1, RAB3A, SELENOO, TRABD, WIZ, MIR1470, RASAL3, PGLYRP2, CYP4F3,
CYP4F22, OR10H4, OR10H5, CYP4F24P, OR10H3, OR10H1, UCA1, TMEM161A, OR7A5, OR7A17, OR7A10, OR7C1, SUGP2, MEF2B, ZNF333, TEKTL1, NR2C2AP, RFXANK, OR7C2, BORCS8, SLC1A6, CASP14, BORCS8-MEF2B, HAPLN4, NCAN,
TM6SF2, NOTCH3, HLA-H, KRTAP24-1, KRTAP25-1, LINC00307, CLDN8, CLDN17, KRTAP26-1, RFX1, MIR4327, KRTAP13-2, KRTAP27-1, KRTAP23-1, KRTAP13-1, C2CD2, KRTAP13-4, KRTAP13-3, KRTAP15-1, TMPRSS2, MIR639, DNAJB1, KRTAP19-2, KRTAP19-3, KRTAP19-1,
KRTAP19-6, KRTAP19-4, KRTAP19-5, KRTAP19-7, LOC100130700, LOC146481, LOC283914, GIPC1, PTGER1, HEMK2, SEPTIN7P9, ADGRE5, DDX39A, HUNK, IL17RD, ADGRL1, LOC100507373, ASF1B, SAMD1, PRKACA, LOC113230, DSCAM, LRRC4C, MIR181D, MIR181C,
MIR24-2, MIR27A, NANOS3, MIR23AHG, MIR23A, MRI1, C19orf53, YJU2B, ZSWIM4, GADD45GIP1, RAD23A, DAND5, FARSA, CALR, FBXW9, DHPS, MAN2B1, WDR83, WDR83OS, CACNA1A, TNPO2, KIF2B, DOK5, AP1M1, KLHL26,
INTS4P2, CRTC1, CERS1, GDF1, TMEM221, NWD1, COLGALT1, CPAMD8, PDE4C, CYP4F8, MIR4449, SNORA26, DANCR, ARMC6, HACL2, SYDE1, OR1I1, EPHX3, BRD4, CCDC33, TPH2, HSD17B7P2, LINC00161, NDUFB7, CLEC17A,
TMEM38A, PKN1, IFT88, FAM238C, MYLK4, TUBB8, ZNF442, ZNF791, ZNF799, ZNF564, OR10H2, NFIX, LOC100129055, ZNF33A, LINC01426, MYO9B, ZEB1-AS1, NDUFA13, YJEFN3, CILP2, TSSK6, SLC25A42, LOC441242, SUGP1, ZNF433,
ZNF763, ZNF491, ZNF440, ADGRE3, LYZL2, MAP3K8, ZNF833P, ZNF823, MIR604, MIR938, CD99P1, LINC00102, CD99, SLC35E1, ZNF25, ZNF709, ARHGAP12, UPF1, ZNF37A, MIR4322, EIF3G, DNMT1, S1PR2, SNORD105, SNORD105B,
P2RY11, SHFL, KIF5B, MAU2, ADGRE2, ZNF563, ZNF439, ZNF441, ZNF627, TECR, IL3RA, CSF2RA, MIR3690, CRLF2, ASMTL-AS1, SLC25A6, ASMTL, P2RY8, ZBED1, DHRSX, ASMT, AKAP17A, DHCR24, GCNT3, ZNF20,
CALML5, FAM81A, UCN3, CALML3, TUBAL3, NET1, ZNF33BP1, MTRNR2L7, FZD8, MIR4683, GJD4, LPAR2, GMIP, PBX4, RDH8, ANKRD16, IL15RA, ZNF682, TIMM29, YIPF2, ZNF878, TMED1, MIR199A1, ZNF69, ACP5,
ZNF653, ELOF1, PRKCSH, ODAD3, CNN1, ECSIT, ELAVL3, RGL3, EPOR, SWSAP1, TMEM205, ANGPTL8, PLPPR2, RAB3D, SHOX, EPC1, ZNF625, PRKCQ-AS1, ZNF44, ZNF788P, ZNF136, ZNF625-ZNF20, BNIP2, PRKCQ, MIR2116,
CCNB2, AKR1C8, ZNF248, CREM, MIR1181, CDC37, TYK2, ADAMTS10, ZNF414, PDE4A, AKAP8, PRAM1, CUL2, HCG4B, ZNF253, MPHOSPH8, ATP13A1, PSPC1, ZNF101, LINC00663, PPAN-P2RY11, PPAN, C3P1, LIPH, LINC00838,
CDKN2D, KRI1, ATG4D, MIR1238, FBH1, S1PR5, MIR3155B, MIR3155A, ZEB1, GDI2, TASOR2, MIR638, ZNF700, C19orf38, CARM1, FAM238B, FAM238A, AP1M2, QTRT1, GABARAPL3, SLC44A2, CCDC159, KANK2, PPP2R3B, LINC00685,
GTPBP6, PLCXD1, PDSS1, AKR1C1, GTF2A2, LDHAL6B, RNF111, RBM17, MBD3L1, MUC16, OR7G3, OR7G1, ZNF558, OR1M1, OR7G2, OR2Z1, ACTL9, RPS28, NDUFA7, ZGLP1, FDX2, RAVER1, MARCHF2, ZNF506, CD320,
RAB11B, MIR4999, ANGPTL4, RAB11B-AS1, AKAP8L, HNRNPM, MRPL4, SUV39H2, FBXL12, ZNF846, OR7E24, ZNF699, ZNF559, ZNF177, ZNF559-ZNF177, OR7D4, ZNF812P, ZNF561, ZNF561-AS1, ZNF562, ZNF266, OR7D2, ZNF93, UBL5, COMMD3,
ZNF426, PIN1, SPAG6, LOC100499489, LOC100130992, EBLN1, COMMD3-BMI1, BMI1, ICAM1, COL5A3, RPP38, RPP38-DT, ANGPTL6, ACBD7, OLAH, PPIAP30, DCLRE1C, MEIG1, CERS4, MIR4748, ZNF844, AKR1C2, PACRG, LOC641367, ZNF100,
ZNF774, C10orf67, PTF1A, OTUD1, NGRN, CIB1, TTLL13, OPTN, PRPF18, ILF3-DT, ARL5B, TSPAN16, SPC24, GPR158-AS1, DOCK6, IDH2, LINC00705, MANCR, CDNF, NEBL-AS1, MIR1915, MIR1915HG, SKIDA1, NEBL, LOC283070,
PITRM1-AS1, LOC399715, ZNF443, KANK3, MIR4675, THNSL1, MYO1F, MIR548AI, MINDY3, ZNF121, ZNF560, DNAJC1, ICAM5, ICAM4, CYP4F11, NMT2, ZNF493, CCNY, ZNF90, DNM2, ST8SIA6-AS1, HACD1, APBB1IP, MCM10, LINC00664,
MIR1265, RAB18, GDPGP1, PHYH, IQGAP1, UCMA, BEND7, SEPHS1, C1QL3, SEMA4B, NEB, HSPA14, GAD2, AKR1E2, SEC61A2, MIR4480, DHTKD1, NUDT5, NRP1, PRAMEF1, CLEC4G, CD209, CLEC4GP1, ST8SIA6, ZNF710,
ICAM3, ENKUR, MIR603, OLFM2, FAM171A1, MYO3A, GRIK1-AS2, ZNF708, ZNF430, AKR1C4, MIR1270, ZNF486, TRDMT1, ZNF43, SLC39A12-AS1, ANKRD26, MSRB2, ILF3, UPF2, MLLT10, NSUN6, PITRM1, FCER2, TRAPPC5, MCEMP1,
CLEC4M, RETN, PCP2, PET100, STXBP2, XAB2, CYP4F2, LOC100128573, ZNF714, ZNF431, ZNF85, ZNF738, IL2RA, TIAM1, GATAD2A, VIM, ZNF208, ZNF626, PRTFDC1, ABI1, LINC00700, ZNF98, ZNF729, ZNF676, ZNF492,
GOLGA2P9, LOC100128714, KLF6, MBD3L2, MBD3L3, MBD3L4, MBD3L5, ZNF557, CDC123, ZFP14, CAMSAP3, EVI5L, FLJ22184, LYPLA2P2, LINC00710, SFTA1P, CELF2-AS2, SAXO5, ZNF358, PFKP, ST6GALNAC3, CYP2A7, LINC00200, ADARB2-AS1, CCL25,
IDI1, IDI2-AS1, IDI2, GTPBP4, LARP4B, ZNF724, PROSER2-AS1, CSMD2, ECHDC3, EYS, ZNF91, AKR1C6P, FLJ25758, PRAMEF11, DIP2C-AS1, MIR5699, CTXN1, TIMM44, LINC00707, ARHGAP21, RPS6KA2, ARHGEF18, PPA2, PEX11G, MCOLN1,
GRIK1, MIR4747, ELAVL1, UHRF1, ZNF728, ITIH2, KIN, ATP5F1C, AKR1C3, PTPRN2, ANKRD30A, ACSBG2, ALKBH7, CLPP, PSPN, PROSER2, USP6NL, INSR, PTPRS, LRRC8E, SNAPC2, TGFBR3L, PLIN3, TICAM1, TMIGD2,
SHD, FSD1, MPND, STAP2, ACER1, ZNF317, LRG1, PLIN4, MLLT1, NRTN, NDUFA11, PRR22, CATSPERD, MICOS13, ZNF99, FBN3, RPL36, HSD11B1L, LONP1, LTBP1, VMAC, CAPS, ITIH5, GTF2F1, GATA3-AS1,
MIR3940, KHSRP, TAF3, DPP9, SH2D3A, DPP9-AS1, GPR108, TRIP10, TIPE1, MYDGF, ADGRE4P, MIR7-3, MIR7-3HG, EBI3, ITGA8, SH3GL1, ARRDC5, TNFSF14, MIR4746, SAFB2, TUBB4A, DUS3L, DENND1C, CRB3, SFMBT2,
LOC100128568, RANBP3, ZMYND11, SLC25A23, SLC25A41, ZNRF4, GATA3, RFX2, VAV1, C3, MYO1E, MAP2K7, CCDC3, SEMA3D, ANKRD24, SIRT6, CREB3L3, YJU2, PNPLA6, TP63, CD70, CHAF1A, PLIN5, TINCR, TNFSF9,
KRTAP5-AS1, KRTAP5-4, KRTAP5-1, KRTAP5-2, DUSP8, WDR37, ARMC3, OR7E12P, ZNF195, LOC649330, HNRNPCL1, MRGPRG, MRGPRE, MRGPRG-AS1, DYRK1A, TRPM5, CD81, TSSC4, TSPAN32, ASCL2, C11orf21, MIR4686, KCNQ1DN, TH, INS,
CHRNA10, NUP98, ART1, HDGFL2, KRTAP5-5, CTSD, IFITM10, FUT6, KRTAP5-3, RHBG, SLC39A12, TSACC, PAQR6, VHLL, SMG5, GLMP, TMEM79, PRAMEF2, TSSC2, KEAP1, FBXO31, IGF2, INS-IGF2, MIR483, IGF2-AS,
ART5, ANKRD30BP2, FAM99B, KRTAP5-6, SAFB, FUT3, FUT5, WBP11P1, TNNT3, MIR4298, LILRA3, PHLDA2, NAP1L4, CARS1, SNORA54, CDKN1C, SLC67A1-AS, SLC67A1, CCT3, FFAR3, SYT8, TNNI2, LSP1, KCNQ1OT1, TOLLIP-DT,
MUC2, TOLLIP, MUC6, FAM99A, STAM, PTER, PPP4R4, SERPINA10, ZNF271P, ZNF24, ZNF396, MIR3975, MAP2K2, MIR187, C18ORF21, INO80C, ASB13, FAM107B, KLHL14, MUC5B, UBXN6, SIGIRR, PKP3, ZNF257, BRSK2,
MRPL23, CEND1, PIDD1, SLC25A22, RPLP2, POLR2L, SNORA52, TSPAN4, LOC171391, GATD1, CHID1, AP2A2, LINC00701, EPS8L2, SVIL, CACTIN-AS1, TBXA2R, GIPC3, SERPINA1, MAPRE2, GALNT1, SLC39A6, MIR637, DAPK3, ELP2,
PIP4K2A, HRAS, RASSF7, LRRC56, LMNTD2, OSBPL3, TLE6, DTNA, KC6, CLCNKA, SERPINA6, CD151, CRACR2B, PNPLA2, AMH, MIR4321, PLEKHJ1, MIR1227, NLRP6, CACTIN, TJP3, APBA3, MATK, MRPL54, RAX2,
PIP5K1C, NMRK2, DOHH, RNH1, GADD45B, MIR4318, GPR158, LMNB2, TIMM13, SPPL2B, LSM7, MFSD12, TEKTIP1, HMG20B, SCT, IRF7, CDHR5, MIR210, MIR210HG, LOC143666, PGGHG, IFITM5, PIK3C3, ZNF556, ZNF554,
ZNF555, SGTA, SLC39A3, DIRAS1, THOP1, ZNF57, ZNF77, NOL4, GNA15, S1PR4, PTDSS2, NCLN, SYT4, TPGS2, ZNF429, TLE5, SF3A2, DOT1L, TMEM80, LINGO3, OAZ1, JSRP1, PEAK3, ZNF397, ATCAY,
SMIM24, ZSCAN30, FZR1, LDLR, DRD4, CACNB2, PSMD13, TMPRSS9, PHRF1, IFITM2, IFITM3, IFITM1, PSTPIP2, ASXL3, SLC14A1, ANO9, ZBTB7A, SNORD37, EEF2, CELF5, ZFR2, MIR378C, DEAF1, ADGRE1, EPG5,
MIR4319, SIGLEC15

Gene set: KLM1
A immortal human cell line cell that has the characteristics: Human cell line derived from pancreatic cancer. RCB1972 is derived from the same patient. TKG0490 (Deposited from Tohoku Univ.). (Cell Line Ontology, CLO_0050104)
